# histone monoubiquitination

Organism: Homo sapiens
Source: Harmonizome dataset GO Biological Process Annotations 2015
Set type: biological process

The modification of histones by addition of a single ubiquitin group. (Gene Ontology, GO_0010390)

Genes (23):
- KDM2B (lysine demethylase 2B)
- UHRF1 (ubiquitin like with PHD and ring finger domains 1)
- RNF168 (ring finger protein 168)
- RING1 (ring finger protein 1)
- RNF20 (ring finger protein 20)
- DTX3L (deltex E3 ubiquitin ligase 3L)
- UBE2E1 (ubiquitin conjugating enzyme E2 E1)
- DDB2 (damage specific DNA binding protein 2)
- RNF40 (ring finger protein 40)
- PAF1 (PAF1 component of Paf1/RNA polymerase II complex)
- CDC73 (cell division cycle 73)
- DDB1 (damage specific DNA binding protein 1)
- PCGF1 (polycomb group ring finger 1)
- WAC (WW domain containing adaptor with coiled-coil)
- TRIM37 (tripartite motif containing 37)
- BCOR (BCL6 corepressor)
- CUL4B (cullin 4B)
- SKP1 (S-phase kinase associated protein 1)
- RYBP (RING1 and YY1 binding protein)
- RAG1 (recombination activating 1)
- RNF2 (ring finger protein 2)
- LEO1 (LEO1 component of Paf1/RNA polymerase II complex)
- CTR9 (CTR9 component of Paf1/RNA polymerase II complex)

Link: http://amigo.geneontology.org/amigo/term/GO:0010390
